transcription factor binding
Xenopus tropicalis, Gene Ontology annotations

Binding to a transcription factor, a protein required to initiate or regulate transcription.

Identifier: GO:0008134
Synonyms: TF binding
Parent terms: is a protein binding
Child terms with annotated genes: transcription coregulator binding (11); general transcription initiation factor binding (12); DNA-binding transcription factor binding (70)
Aspect: molecular function
Evidence codes: IMP mutant phenotype

Genes annotated directly (1):
- ctnnb1 (catenin beta 1): enables, IMP (part of beta-catenin-TCF complex assembly) PMID:32894225

Further genes annotated to more specific terms (90):
- ankrd1 (ankyrin repeat domain 1 (cardiac muscle))
- ankrd2 (ankyrin repeat domain 2 (stretch responsive muscle))
- ankrd42 (ankyrin repeat domain 42)
- bcl10 (BCL10, immune signaling adaptor)
- bcl3 (BCL3, transcription coactivator)
- bdp1 (BDP1 general transcription factor IIIB subunit)
- birc5 (baculoviral IAP repeat containing 5)
- brf1 (BRF1 general transcription factor IIIB subunit)
- brf2 (BRF2 general transcription factor IIIB subunit)
- btaf1 (B-TFIID TATA-box binding protein associated factor 1)
- cnot1 (CCR4-NOT transcription complex subunit 1)
- commd6 (COMM domain containing 6)
- commd7 (COMM domain containing 7)
- crebbp (CREB binding protein)
- crtc1 (CREB regulated transcription coactivator 1)
- crtc2 (CREB regulated transcription coactivator 2)
- crtc3 (CREB regulated transcription coactivator 3)
- ctbp1 (C-terminal binding protein 1)
- ctbp2l (C-terminal binding protein 2 like)
- daxx (death-associated protein 6)
- dcaf1 (DDB1 and CUL4 associated factor 1)
- dnaaf4 (dynein axonemal assembly factor 4)
- dr1 (down-regulator of transcription 1)
- ep300 (E1A binding protein p300)
- faf1 (Fas (TNFRSF6) associated factor 1)
- foxh1 (forkhead box H1)
- gtf2a2 (general transcription factor IIA 2)
- gtf2b (general transcription factor 2B)
- gtf2e2 (general transcription factor IIE subunit 2)
- gtf2f1 (general transcription factor IIF subunit 1)
- hdac1 (histone deacetylase 1)
- hdac11 (histone deacetylase 11)
- hdac2 (histone deacetylase 2)
- hes1 (hes family bHLH transcription factor 1)
- id2 (inhibitor of DNA binding 2)
- id3 (inhibitor of DNA binding 3, HLH protein)
- id4 (inhibitor of DNA binding 4, HLH protein)
- jup (junction plakoglobin)
- kdm1a (lysine (K)-specific demethylase 1A)
- lhx1 (LIM homeobox 1)
- lhx3 (LIM homeobox 3)
- lhx4 (LIM homeobox 4)
- lhx5 (LIM homeobox 5)
- LOC116406756 (transcription cofactor vestigial-like protein 4)
- lrif1 (ligand dependent nuclear receptor interacting factor 1)
- med1 (mediator complex subunit 1)
- med1l (mediator complex subunit 1 like)
- mlx (MLX, MAX dimerization protein)
- ncoa1 (nuclear receptor coactivator 1)
- ncoa2 (nuclear receptor coactivator 2)
- ncoa3 (nuclear receptor coactivator 3)
- nfkbia (NFKB inhibitor alpha)
- nfkbie (nuclear factor of kappa light polypeptide gene enhancer in B-cells inhibitor, epsilon)
- nlk.2 (nemo-like kinase, gene 2)
- nr0b1 (nuclear receptor subfamily 0 group B member 1)
- nr0b2 (nuclear receptor subfamily 0 group B member 2)
- nr4a1 (nuclear receptor subfamily 4 group A member 1)
- nr4a3 (nuclear receptor subfamily 4 group A member 3)
- nrip1 (nuclear receptor interacting protein 1)
- nsd1 (nuclear receptor binding SET domain protein 1)
- nsd2 (nuclear receptor binding SET domain protein 2)
- pagr1 (PAXIP1 associated glutamate-rich protein 1)
- per1 (period circadian regulator 1)
- per2 (period circadian regulator 2)
- per3 (period circadian regulator 3)
- pou5f3 (POU class 5 homeobox 3, gene 1)
- pou5f3.2 (POU class 5 homeobox 3, gene 2)
- pou5f3.3 (POU class 5 homeobox 3, gene 3)
- ppargc1a (PPARG coactivator 1 alpha)
- prkcb (protein kinase C beta)
- psmc5 (proteasome 26S subunit, ATPase 5)
- rara (retinoic acid receptor alpha)
- rarb (retinoic acid receptor beta)
- rarg (retinoic acid receptor gamma)
- rlim (ring finger protein, LIM domain interacting)
- rxra (retinoid X receptor alpha)
- rxrb (retinoid X receptor beta)
- rxrg (retinoid X receptor gamma)
- sin3a (SIN3 transcription regulator family member A)
- smad2 (SMAD family member 2)
- smarce1 (SWI/SNF related BAF chromatin remodeling complex subunit E1)
- taf1 (TATA-box binding protein associated factor 1)
- taf12 (TATA-box binding protein associated factor 12)
- tcf7l1 (transcription factor 7 like 1)
- trib1 (tribbles pseudokinase 1)
- vgll4 (vestigial like family member 4)
- wwp2 (WW domain containing E3 ubiquitin protein ligase 2)
- zfpm1 (zinc finger protein, FOG family member 1)
- zfpm2 (zinc finger protein, FOG family member 2)
- zyx (zyxin)
